Organism: Mus musculus
Source: miEAA, miRPathDB GO Biological process mature

microRNAs (2):
- mmu-miR-3074-1-3p
- mmu-miR-875-5p

microRNA set: positive regulation of peptide hormone secretion
